Organism: Drosophila melanogaster
Source: Alliance of Genome Resources curated wild-type expression

Genes expressed here (3):
- Or33b (Odorant receptor 33b): (adult stage, in situ reporter) PMID:16139209; (adult stage, RNA in situ) PMID:16139209
- Or43b (Odorant receptor 43b): (P-stage, in situ reporter) PMID:19369566
- Or85a (Odorant receptor 85a): (adult stage, in situ reporter) PMID:16139208; (adult stage, in situ reporter) PMID:16139209

Structure: antennal lobe glomerulus DM5
Dorso-medial glomerulus of the adult antennal lobe. It lies dorsomedial to glomerulus VM5.
Identifier: FBbt:00003940
Synonyms: antennal glomerulus DM5
Parent terms: is a adult olfactory antennal lobe glomerulus
